GO term: isocitrate metabolic process
Species: Xenopus tropicalis
Database: Gene Ontology annotations
Description: The chemical reactions and pathways involving isocitrate, the anion of isocitric acid, 1-hydroxy-1,2,3-propanetricarboxylic acid. Isocitrate is an important intermediate in the TCA cycle and the glycoxylate cycle.
Identifier: GO:0006102
Synonyms: isocitrate metabolism
Parent terms: is a tricarboxylic acid metabolic process; is a secondary alcohol metabolic process
Aspect: biological process
Evidence codes: IBA biological aspect of ancestor; IEA electronic annotation

Genes annotated directly (5):
- idh1 (isocitrate dehydrogenase 1 (NADP+)): acts upstream of or within, IEA | involved in, IBA
- idh2 (isocitrate dehydrogenase 2 (NADP+), mitochondrial): acts upstream of or within, IEA | involved in, IBA
- idh3a (isocitrate dehydrogenase (NAD(+)) 3 alpha): involved in, IBA
- idh3b (isocitrate dehydrogenase (NAD(+)) 3 beta): involved in, IBA
- idh3g (isocitrate dehydrogenase (NAD(+)) 3 gamma): involved in, IBA
